Organism: Gallus gallus
Source: Gene Ontology annotations
Aspect: biological process
Evidence codes: IBA biological aspect of ancestor; IEA electronic annotation; ISS sequence or structural similarity; TAS traceable author statement

Genes annotated directly (4):
- TF (transferrin (ovotransferrin)): involved in, TAS PMID:18459044
- IREB2 (iron responsive element binding protein 2): involved in, IBA; IEA; ISS
- HSP90B1 (heat shock protein 90 beta family member 1): involved in, TAS PMID:18459044
- ATP6V1A (ATPase H+ transporting V1 subunit A): involved in, IEA; ISS

Genes annotated directly: involved in, IBA; IEA (7):
CYB561, SCARA5, CYB561A3, ISCU, CYBRD1, ABCB7, GLRX3

Genes annotated directly: involved in, IBA (5):
ACO1, CISD1, FRRS1, SLC11A1, SLC11A2

Genes annotated directly: involved in, IEA (24):
A0A8V0YWF9, ATP13A2, ATP6V0A2, ATP6V0D1, ATP6V1G1, B2M, BMP2, BMP6, CP, EGLN1, FBXL5, FTH1, FTL, GDF2, HEPHL1, HMOX1, MYC, NCOA4, NUBP1, PICALM, SLC40A1, SMAD5, TFRC, TMEM199

Further genes annotated to more specific terms (1):
SLC39A8

GO term: intracellular iron ion homeostasis
A homeostatic process involved in the maintenance of a steady state level of iron ions within a cell.
Identifier: GO:0006879
Synonyms: cellular iron ion homeostasis
Parent terms: is a intracellular monoatomic cation homeostasis; is a inorganic ion homeostasis
Child terms with annotated genes: iron import into cell (2)
